# FOXJ3 human tf ARCHS4 coexpression

Organism: Homo sapiens
Source: Enrichr library ARCHS4 TFs Coexp
Set type: genes whose expression correlates most with the named gene across public RNA-seq samples
Resource: http://amp.pharm.mssm.edu/archs4

Genes (299):
AC093162.5, ACIN1, ADGRL1, AFF1, AFF4, AGO2, AHCTF1, AKAP13, AMBRA1, ANKHD1-EIF4EBP3, ANKRD17, ANKRD52, AP2B1, ARHGAP35, ARID1A, ASH1L, ASXL1, ASXL2, ATG2B, ATP11B, ATP2A2, ATXN1L, ATXN2L, ATXN7, BAZ2A,
BCAS2P2, BCOR, BIRC6, BLTP1, BLTP2, BNIP3P26, BRAF, BRD1, BRD2, BTAF1, CACNA2D1, CAPRIN1, CCDC154, CCDC88C, CDK12, CDK13, CELF1, CELF2, CEP120, CHCHD2P9, CHD2, CHD3, CHD8, CHTOP, CIC,
CIT, CNOT1, CPSF7, CRAMP1, CREBBP, CRTC3, CXorf65, CYLD, CYP51A1P1, DCTN4, DDX17, DDX3X, DDX42, DDX6, DHX9, DIAPH1, DIDO1, DLST, DPY19L2P3, DYNLL2, DYRK1A, DYRK2, EFCAB14, ELK4, EP300,
EP400, EPC2, EPM2AIP1, ERBIN, ESYT2, ETF1P2, ETS1, EXT2, FAM193B, FBXO32, FNBP4, GAB2, GATAD2B, GBF1, GLYR1, GOLGA8A, GOLGA8Q, GPATCH8, GPR6, GSK3B, HCFC1, HECTD1, HECTD4, HELZ, HERC1,
HERC2, HERC2P2, HIPK1, HIVEP2, HNRNPA3, HNRNPU, HNRNPUL1, HNRNPUL2, HOXB3, HTT, HUWE1, ICE1, ILF3, IPO7, KANSL1, KAT6A, KDM1B, KDM2A, KDM3A, KDM3B, KDM5C, KLF12, KLF6, KMT2A, KMT2B,
KMT2C, KMT2D, LARP1, LATS1, LENG8, LMTK2, LNPEP, MACF1, MAML1, MAP4, MAPK8, MARF1, MAST2, MBNL1, MDC1, MECP2, MED12, MED13, MED13L, MED14, MEF2A, MEF2D, MEX3C, MFAP3, MFN2,
MIER3, MLLT6, MPRIP, MSI2, MSTO2P, MTCL2, MTMR3, MTOR, MYLIP, MYSM1, NCBP1, NCOA2, NEO1, NFAT5, NIPBL, NR1D2, NR2C2, NSD1, NSD3, NUFIP2, NUP153, NUP210, OGT, OR52H2P, PABPC1,
PAFAH1B1, PDS5A, PER1, PHF20L1, PHF3, PHF8, PI4KA, PIK3R1, PIKFYVE, PIP5K1A, PKN2, POLR2A, POLR3D, POM121, POM121C, PPTC7, PRPF8, PRR12, PRR14L, PRRC2A, PRRC2B, PTAR1, QSOX2, RAI1, RALBP1,
RALGAPB, RANBP2, RAPGEF6, RBL2, RBM33, RELCH, RERE, RFX7, RLF, RLIM, RNF169, RNMT, RORC, RP11-115L11.1, RP11-167N4.4, RP11-488L18.4, RP11-618P17.4, RP11-700P18.2, RP3-347M6.2, RP3-403A15.5, RPL39P26, RPRD2, RPS6KA3, SCAF4, SEC16A,
SETD1A, SETD1B, SETD2, SETD5, SF1, SF3A1, SFPQ, SFSWAP, SIK3, SIN3A, SLAIN2, SLC41A1, SMARCA2, SMARCC2, SMCR8, SMG1, SMG7, SNRNP200, SP1, SPEN, SRCAP, SRRM2, SRSF5, STRN, SUMO1P4,
SUPT6H, TANC2, TAOK1, TASOR2, TCF20, TENT4A, TET3, THEMIS, TMEM215, TNKS2, TRAPPC10, TRIP12, TRPC7, TRRAP, TUBA1C, UBAP2L, UBP1, UBQLN1, UBR4, UBR5, UBXN7, UHMK1, USP19, USP24, USP34,
USP36, USP47, VPS13D, WAPL, WASH5P, WDR26, WNK1, YBX1, YEATS2, YLPM1, YTHDC2, YTHDF1, ZBTB39, ZFP91, ZHX3, ZKSCAN8, ZMYM4, ZNF142, ZNF318, ZNF41, ZNF592, ZNF609, ZNF664, ZZEF1
